Gene list: MP:0002423 abnormal mast cell physiology
Species: Mus musculus
Database: Enrichr library MGI Mammalian Phenotype 2017
Set type: genes associated with a phenotype

Genes (38):
- Abcc1 (ATP-binding cassette, sub-family C member 1)
- Adora3 (adenosine A3 receptor)
- Cblb (Cbl proto-oncogene b)
- Ccr3 (C-C motif chemokine receptor 3)
- Cd300lf (CD300 molecule like family member F)
- Cma1 (chymase 1, mast cell)
- Dusp2 (dual specificity phosphatase 2)
- Enpp3 (ectonucleotide pyrophosphatase/phosphodiesterase 3)
- Fcer1g (Fc receptor, IgE, high affinity I, gamma polypeptide)
- Fcgr2b (Fc receptor, IgG, low affinity IIb)
- Gab2 (growth factor receptor bound protein 2-associated protein 2)
- Il2rg (interleukin 2 receptor, gamma chain)
- Il4 (interleukin 4)
- Il5 (interleukin 5)
- Kit (Kit proto-oncogene receptor tyrosine kinase)
- Lcn2 (lipocalin 2)
- Lilrb4a (leukocyte immunoglobulin-like receptor, subfamily B, member 4A)
- Ltb4r1 (leukotriene B4 receptor 1)
- Mcpt4 (mast cell protease 4)
- Mitf (melanogenesis associated transcription factor)
- Ms4a2 (membrane-spanning 4-domains, subfamily A, member 2)
- Nf1 (neurofibromin 1)
- Nfatc2 (nuclear factor of activated T cells, cytoplasmic, calcineurin dependent 2)
- Orai1 (ORAI calcium release-activated calcium modulator 1)
- P2rx7 (purinergic receptor P2X, ligand-gated ion channel, 7)
- Padi2 (peptidyl arginine deiminase, type II)
- Pim1 (Pim1, proto-oncogene, serine/threonine kinase)
- Pip5k1b (phosphatidylinositol-4-phosphate 5-kinase, type 1 beta)
- Pak1 (p21 (RAC1) activated kinase 1)
- Ptgdr (prostaglandin D receptor)
- Rgs13 (regulator of G-protein signaling 13)
- Rhoh (ras homolog family member H)
- Sac3d1 (SAC3 domain containing 1)
- Lat2 (linker for activation of T cells family, member 2)
- Tacr1 (tachykinin receptor 1)
- Trib3 (tribbles pseudokinase 3)
- Vamp8 (vesicle-associated membrane protein 8)
- Was (Wiskott-Aldrich syndrome)
